Transcription factor: TBX20 (T-box transcription factor 20)
Species: Homo sapiens
Database: TFLink, small- and large-scale evidence

Targets (1):
FGF10
